Organism: Rattus norvegicus
Source: Alliance of Genome Resources disease annotations
Evidence codes: IEA electronic annotation

Associated genes (1):
- Abcb11 (ATP binding cassette subfamily B member 11): implicated via orthology, IEA based on ABCB11 (Hsa), abcb11b (Dre); IEA based on ABCB11 (Hsa)

Disease: progressive familial intrahepatic cholestasis 2
A progressive familial intrahepatic cholestasis characterized by autosomal recessive inheritance that has material basis in mutation in the ABCB11 gene on chromosome 2q31.
Identifier: DOID:0070222
Synonyms: BSEP deficiency; PFIC2; progressive familial intrahepatic cholestasis type 2
Parent terms: is a autosomal recessive disease; is a progressive familial intrahepatic cholestasis
